myosin VII complex
Drosophila melanogaster, Gene Ontology annotations

A myosin complex containing a dimer of class VII myosin heavy chains and associated light chains. Myosin VII (240 kDa) is predicted to be a dimeric molecule with 5 IQ motifs and a tail region with a short stretch of coiled coil followed by two myosin-tail homology (MyTH4) domains, two talin-binding (FERM) domains and an SH3-domain.

Identifier: GO:0031477
Parent terms: is a unconventional myosin complex
Aspect: cellular component
Evidence codes: IPI physical interaction

Genes annotated directly (3):
- Cam (Calmodulin): part of, IPI with ck, Mlc-c PMID:33495456
- ck (crinkled): part of, IPI with Mlc-c PMID:16917818; IPI with Cam, Mlc-c PMID:33495456
- Mlc-c (Myosin light chain cytoplasmic): part of, IPI with ck PMID:16917818; IPI with Cam, ck PMID:33495456
